# imperfecta

Organism: Homo sapiens
Source: Harmonizome dataset GeneRIF Biological Term Annotations
Set type: biological term
Association: gene-biological term associations from literature-supported statements describing functions of genes
Measurement: association by literature curation

Genes (32):
- PPIB (peptidylprolyl isomerase B)
- MMP20 (matrix metallopeptidase 20)
- DSPP (dentin sialophosphoprotein)
- FKBP10 (FKBP prolyl isomerase 10)
- FGFR3 (fibroblast growth factor receptor 3)
- CKB (creatine kinase B)
- TP63 (tumor protein p63)
- KLK4 (kallikrein related peptidase 4)
- COL1A2 (collagen type I alpha 2 chain)
- VDR (vitamin D receptor)
- IFITM5 (interferon induced transmembrane protein 5)
- LAMB3 (laminin subunit beta 3)
- CXCR4 (C-X-C motif chemokine receptor 4)
- SOST (sclerostin)
- MIR29B2 (microRNA 29b-2)
- ITGB6 (integrin subunit beta 6)
- TMEM38B (transmembrane protein 38B)
- ENAM (enamelin)
- SACK1H (scaffolding CK1 anchoring protein H)
- ODAPH (odontogenesis associated phosphoprotein)
- CKAP4 (cytoskeleton associated protein 4)
- FAM20A (FAM20A golgi associated secretory pathway pseudokinase)
- CNNM4 (cyclin and CBS domain divalent metal cation transport mediator 4)
- CRTAP (cartilage associated protein)
- P3H1 (prolyl 3-hydroxylase 1)
- WNT1 (Wnt family member 1)
- SERPINF1 (serpin family F member 1)
- COL1A1 (collagen type I alpha 1 chain)
- BMP1 (bone morphogenetic protein 1)
- AMELX (amelogenin X-linked)
- MIR29B1 (microRNA 29b-1)
- WDR72 (WD repeat domain 72)
